Gene set: GOBP_TRANSLATIONAL_INITIATION
Species: Mus musculus
Database: MSigDB 2026.2.Mm, GO biological process
Description: translational initiation
Exact source: GO:0006413

Members (163):
Eif3c, Ythdf1, Rraga, Depdc5, Uhmk1, Impact, Eif2b2, Hhex, Fmr1, Rpl13a, Prmt1, Metap2, Nck2, Atxn3, Eif1ad11, Usp4, Eif3h, Eif2ak4, Gpr155, Eif3m, Eif4ebp2, Ogt, Eif2ak1, Eif3i, Akt1s1,
Pml, Fbxo4, Larp1, Mtor, Eif3a, Hbb-bs, Dele1, Mcts1, Ppp1r15b, Bzw2, Ppp1r15a, Eif1, Eif4g3, Mknk1, Prkaa1, Eif3f, Ubr4, Tnf, Mtif2, Gigyf1, Paip2, Rps6kb1, Eif3g, Ctif, Ywhag,
Eif1ad17, Eif1ad, Mtfmt, Bank1, Eif4e3, Wdr24, Ythdf2, Eif3k, Eif2ak2, Eif4e, Eif4e2, Eif2s3x, Eif2b1, Prrc2b, Eif4a2, Rnf152, Eif1ad12, Oma1, Eif4g2, Eif1ad7, Eif2a, Eif4ebp3, Mettl3, Eif2b4, Eif3e,
Dhx33, Eif1ad18, Eif2ak3, Zfp598, Mif4gd, Eif4g1, Eif1ad15, Eif3j2, Eif1ad4, Ncbp1, Khdrbs1, Eif5b, Eif1b, Eif1ad14, Nprl2, Alkbh1, Eif2s3y, Rxra, Tpr, Rara, Scrib, Ddx3x, Eif2b5, Eif5, Rragc,
Eif2s2, Bc1, Ythdf3, Eif2b3, Rbm4, Eif4a1, Npm1, Samtor, Abce1, Gigyf2, Sh3bgrl, Eif1ad3, Mtif3, Fech, Gsk3b, Dhx29, Denr, Hspa5, Boll, Rps6kb2, Dazl, Klhl25, Bzw1, Prkaa2, Eif2s1,
Eif1ad19, Eif1ad13, Eif3j1, Lamtor1, Ago2, Eif3b, Eif1a, Eif6, Nck1, Slbp, Tbk1, Mcts2, Eif4ebp1, Pkp1, Paip2b, Habp4, Abcf1, Eif1ad16, Kcmf1, Rptor, Eif3d, Tmed2, Fxr1, LTO1, Akt2,
Tsc2, Ncbp2, Akt1, Dnajc3, Eif2d, Epha4, Map3k20, Eif4e1b, Rheb, Paip1, Eif1ax, Caprin1, Eif3l
